# histone H3K9 acetyltransferase activity

Organism: Danio rerio
Source: Gene Ontology annotations
Aspect: molecular function
Evidence codes: IEA electronic annotation; IMP mutant phenotype; ISS sequence or structural similarity

Catalysis of the reaction: acetyl-CoA + histone H3 L-lysine (position 9) = CoA + histone H3 N6-acetyl-L-lysine (position 9).

Genes annotated directly (2):
- kat2a (lysine acetyltransferase 2A): enables, IMP PMID:30424580; ISS; IEA
- kat2b (lysine acetyltransferase 2B): enables, IMP PMID:30424580; ISS; IEA

Identifier: GO:0043992
Synonyms: histone acetylase activity (H3-K9 specific); histone acetyltransferase activity (H3-K9 specific); histone H3-K9 acetyltransferase activity; histone lysine N-acetyltransferase activity (H3-K9 specific)
Parent terms: is a histone H3 acetyltransferase activity
